# MP_ABNORMAL_NERVOUS_SYSTEM_DOPAMINE_LEVEL

Organism: Mus musculus
Source: MSigDB 2026.2.Mm, Mammalian Phenotype Ontology

aberrant concentration of dopamine in the one or more tissues or fluids of the nervous system

Members (14):
Gpr88, Miat, Dnajc12, Th, Tafa1, Adcy2, Gch1, Ppargc1a, Cmya5, Cdnf, Pah, Lrtm2, Vps35, Cdh2

Exact source: MP:0020874
